# GOBP_NEGATIVE_REGULATION_OF_MACROPHAGE_CYTOKINE_PRODUCTION

Organism: Homo sapiens
Source: MSigDB 2026.2.Hs, GO biological process

negative regulation of macrophage cytokine production

Members (5):
- TGFB3 (transforming growth factor beta 3)
- CUEDC2 (CUE domain containing 2)
- TGFB1 (transforming growth factor beta 1)
- TGFB2 (transforming growth factor beta 2)
- IRAK3 (interleukin 1 receptor associated kinase 3)

Exact source: GO:0010936
